EME1 (Homo sapiens): relations recorded in curated interaction databases

EME1 interacts with APP (IntAct/BioGRID) [PMID 21832049, 28514442, 33961781]; BRCA1 (IntAct/BioGRID) [PMID 29656893]; CALM1 (BioGRID) [PMID 33961781]; CALM2 (BioGRID) [PMID 33961781]; CALM3 (BioGRID) [PMID 33961781]; CCDC88A (IntAct/BioGRID) [PMID 26496610]; CCL22 (IntAct/BioGRID) [PMID 28514442, 33961781]; CNTROB (IntAct/BioGRID) [PMID 26496610]; DCAF1 (IntAct) [PMID 24412650]; DDB1 (IntAct/BioGRID) [PMID 24412650, 27354282]; DDRGK1 (BioGRID) [PMID 32807901]; ERCC1 (IntAct) [PMID 24412650]; ERCC4 (IntAct) [PMID 17289582, 24412650]; FAM9B (BioGRID) [PMID 33961781]; FANCM (IntAct) [PMID 17289582]; FEN1 (IntAct) [PMID 22551069]; H2BC10 (IntAct/BioGRID) [PMID 25281560]; H2BC21 (IntAct/BioGRID) [PMID 30021884]; H2BC4 (IntAct/BioGRID) [PMID 25281560]; H2BC6 (IntAct/BioGRID) [PMID 25281560]; H2BC7 (IntAct/BioGRID) [PMID 25281560]; H2BC8 (IntAct/BioGRID) [PMID 25281560]; H2BC9 (IntAct/BioGRID) [PMID 30021884]; H4C1 (BioGRID) [PMID 30804502]; H4C11 (BioGRID) [PMID 30804502].
EME1 interacts with H4C12 (BioGRID) [PMID 30804502]; H4C13 (BioGRID) [PMID 30804502]; H4C14 (BioGRID) [PMID 30804502]; H4C15 (BioGRID) [PMID 30804502]; H4C16 (BioGRID) [PMID 30804502]; H4C2 (BioGRID) [PMID 30804502]; H4C3 (BioGRID) [PMID 30804502]; H4C4 (BioGRID) [PMID 30804502]; H4C5 (BioGRID) [PMID 30804502]; H4C6 (BioGRID) [PMID 30804502]; H4C8 (BioGRID) [PMID 30804502]; H4C9 (BioGRID) [PMID 30804502]; HERC2 (IntAct/BioGRID) [PMID 25476789, 29426014]; HNRNPU (IntAct/BioGRID) [PMID 26496610]; HSD17B7P2 (BioGRID) [PMID 33961781]; IDO2 (IntAct/BioGRID) [PMID 28514442, 33961781]; INTS14 (IntAct/BioGRID) [PMID 26496610]; INTU (IntAct/BioGRID) [PMID 28514442]; KIF14 (BioGRID) [PMID 31586073]; KIF18A (IntAct/BioGRID) [PMID 26496610]; KLK5 (IntAct/BioGRID) [PMID 26186194, 28514442, 33961781]; MAGEB2 (BioGRID) [PMID 33961781]; MUS81 (IntAct/DIP/BioGRID/HPRD) [PMID 12686547, 12721304, 14617801, 17289582, 18413719, 19017809 and 12 more]; NEUROG3 (IntAct/BioGRID) [PMID 28514442, 33961781]; NUP43 (BioGRID) [PMID 37689310].
EME1 interacts with PARD6B (IntAct/BioGRID) [PMID 26496610]; PML (IntAct/BioGRID) [PMID 26496610]; RAD54L (IntAct/DIP) [PMID 19017809]; RBM33 (IntAct/BioGRID) [PMID 26186194, 28514442, 33961781]; RPL13A (BioGRID) [PMID 33961781]; RPL27A (BioGRID) [PMID 33961781]; S100A2 (BioGRID) [PMID 33961781]; S100P (BioGRID) [PMID 33961781]; SLX1A (IntAct/BioGRID) [PMID 19595721, 19596235]; SLX1B (IntAct/BioGRID) [PMID 19595721, 19596235]; SLX4 (IntAct/BioGRID) [PMID 19595721, 19596235, 19596236, 24412650, 31495888, 32398829 and 1 more]; SNX21 (IntAct/BioGRID) [PMID 28514442]; SORT1 (IntAct/BioGRID) [PMID 26496610]; SPOCK2 (BioGRID) [PMID 33961781]; SUMO2 (BioGRID) [PMID 19394292, 25533185]; UGGT1 (IntAct/BioGRID) [PMID 26496610]; UHRF1 (BioGRID) [PMID 25818288]; USF1 (IntAct/BioGRID) [PMID 26496610]; YEATS4 (IntAct/BioGRID) [PMID 26496610].
EME1 is affected by magnesium(2+) (IntAct) [PMID 14681455, 18413719, 24733841].
EME1 is in a complex with MUS81 (IntAct) [PMID 14681455, 18413719, 24733841].